Organism: Homo sapiens
Source: Harmonizome dataset HMDB Metabolites of Enzymes
Set type: metabolite
Association: protein-metabolite associations by manual literature curation
Measurement: association by literature curation

Genes (34):
APOA1 APOA4 APOA5 APOB APOC3 APOE CD36 CEL CES1 CETP CPT1A CPT1B CPT2 DGAT1 DGAT2 LIPA LIPC LIPE LIPF LIPG LPL MGLL MOGAT1 MOGAT2 MOGAT3
MTTP P4HB PLB1 PNLIP PNLIPRP1 PNLIPRP2 PNPLA3 PNPLA4 SLC27A1

Set: TG(16:1(9Z)/18:4(6Z,9Z,12Z,15Z)/18:4(6Z,9Z,12Z,15Z))
Link: http://www.hmdb.ca/metabolites/HMDB48957
